axon regeneration (GO:0031103)
Mus musculus, miEAA, GO Annotations indirect mature

microRNAs (42):
mmu-miR-122-5p, mmu-miR-15a-5p, mmu-miR-16-5p, mmu-miR-466l-5p, mmu-miR-210-3p, mmu-miR-124-3p, mmu-miR-24-3p, mmu-miR-155-5p, mmu-miR-200b-3p, mmu-miR-340-5p, mmu-miR-375-3p, mmu-miR-199b-3p, mmu-miR-429-3p, mmu-miR-1187, mmu-miR-466p-5p, mmu-miR-200c-3p, mmu-miR-466e-5p, mmu-miR-34a-5p, mmu-miR-3098-3p, mmu-miR-199a-3p, mmu-miR-125b-5p, mmu-miR-503-5p, mmu-miR-3105-3p, mmu-miR-223-3p, mmu-miR-204-5p,
mmu-miR-335-3p, mmu-miR-17-5p, mmu-miR-195a-5p, mmu-miR-709, mmu-miR-181a-5p, mmu-miR-5101, mmu-miR-138-5p, mmu-miR-511-5p, mmu-miR-1904, mmu-miR-497a-5p, mmu-miR-449a-5p, mmu-miR-7b-5p, mmu-miR-466d-5p, mmu-miR-466a-5p, mmu-miR-149-5p, mmu-miR-466k, mmu-miR-466i-5p
